Venlafaxine hydrochloride
Homo sapiens, DSigDB

Evidence: text mining of abstracts

Genes named with it (11):
- BBS9 (Bardet-Biedl syndrome 9): PMID 21814426, 21969762, 24996068, 22210095, 23026228
- BDNF-AS (BDNF antisense RNA): PMID 21733241, 21984156, 22537774, 24711031, 22961097, 20674983
- CA3 (carbonic anhydrase 3): PMID 21984156, 21682945, 20920483, 21517850, 20880406, 20015293
- CDT1 (chromatin licensing and DNA replication factor 1): PMID 21191569, 21191569, 20466523, 20466523, 19942635, 23897419
- CYGB (cytoglobin): PMID 20098230, 20107296, 21099743, 24858822, 21840145, 22098230
- CYP2C8 (cytochrome P450 family 2 subfamily C member 8): PMID 20446083, 24660534, 20441720, 21099743, 21099743, 23541126
- DDR2 (discoidin domain receptor tyrosine kinase 2): PMID 20664233, 21448114, 21722691, 24288712, 23128923, 23663588
- HTR4 (5-hydroxytryptamine receptor 4): PMID 22612784, 21154150, 21154150, 21767441, 21767441, 21767441
- HTT (huntingtin): PMID 20664233, 20664233, 22458638, 24014145, 21775476, 24411555
- MAOB (monoamine oxidase B): PMID 22436306, 22436306, 20712020, 23346517, 23015581, 21810886
- NR3C1 (nuclear receptor subfamily 3 group C member 1): PMID 20052403, 20008943, 21616544, 20231081, 23305081
